Organism: Homo sapiens
Source: Harmonizome dataset DisGeNET Gene-Disease Associations
Set type: disease
Association: gene-disease associations curated from genetic association studies
Measurement: genetic association by data aggregation from genome-wide association and other genetic association studies

Genes (25):
BLOC1S2, CLDN1, CLDN5, COL1A2, EFEMP1, ENG, ICAM1, ITGAL, ITGB2, KCNH8, MAPK3, MMP1, MMP12, MMP2, MMP9, PIK3CA, PIK3CB, PIK3CD, PIK3CG, SGSM3, SKAP2, TGFB1, TIMP2, VCAM1, VEGFA

Gene list: Chronic Venous Insufficiency
Link: https://www.disgenet.org/browser/0/1/0/C1306557
